Organism: Homo sapiens
Source: miEAA, NPInter precursor

microRNAs (5):
hsa-mir-181c, hsa-mir-181d, hsa-mir-30c-1, hsa-mir-32, hsa-mir-98

microRNA set: VBP1
